Gene set: regulation of rna biosynthetic process
Species: Homo sapiens
Database: Harmonizome dataset GO Biological Process Annotations 2015
Description: Any process that modulates the frequency, rate or extent of RNA biosynthetic process. (Gene Ontology, GO_2001141)
Link: http://amigo.geneontology.org/amigo/term/GO:2001141
Set type: biological process

Genes (3276):
AAMDC AATF ABCA2 ABCG1 ABHD14B ABL1 ABLIM1 ABLIM2 ABLIM3 ABRA ABT1 ACAD8 ACOD1 ACTL6A ACTL6B ACTN1 ACTN2 ACTN4 ACTR5 ACTR8 ACVR1 ACVR1B ACVR2A ACVR2B ACVRL1
ADAM8 ADCYAP1 ADIPOQ ADIRF ADNP ADNP2 ADRB2 AEBP1 AEBP2 AFAP1L2 AFF1 AFF3 AFF4 AGER AGO1 AGO2 AGRN AGT AGTR2 AHCTF1 AHI1 AHR AHRR AICDA AIM2
AIP AIRE AJUBA AKAP17A AKIRIN2 AKNA AKT1 ALK ALKBH4 ALX1 ALX3 ALX4 ALYREF AMH ANHX ANKAR ANKRA2 ANKRD1 ANKRD2 ANKRD30A ANKRD33 ANKRD42 ANKRD49 ANP32A ANXA3
ANXA4 APBB1 APBB2 APBB3 APEX1 APOBEC1 APP AR ARF4 ARGFX ARGLU1 ARHGAP22 ARHGAP35 ARHGEF11 ARHGEF2 ARID1A ARID1B ARID2 ARID3A ARID3B ARID3C ARID4A ARID4B ARID5A ARID5B
ARL2BP ARMCX3 ARNT ARNT2 ARRB1 ARRB2 ARX ASCC1 ASCC2 ASCC3 ASCL1 ASCL2 ASCL3 ASCL4 ASF1A ASF1B ASH1L ASH2L ASXL1 ASXL2 ASXL3 ATAD2 ATAD2B ATF1 ATF2
ATF3 ATF4 ATF5 ATF6 ATF6B ATF7 ATF7IP ATF7IP2 ATMIN ATN1 ATOH1 ATOH7 ATOH8 ATP1B4 ATP2B4 ATP8B1 ATRX ATXN1 ATXN1L ATXN3 ATXN3L ATXN7 ATXN7L3 AURKB AXIN1
BACH1 BACH2 BAHD1 BAMBI BANP BARHL1 BARHL2 BARX1 BARX2 BASP1 BATF BATF2 BATF3 BAZ1A BAZ1B BAZ2A BAZ2B BBS7 BBX BCAS3 BCL10 BCL11A BCL11B BCL2L12 BCL3
BCL6 BCL6B BCL7A BCL9 BCL9L BCLAF1 BCOR BCORL1 BDP1 BEND6 BEX1 BHLHA15 BHLHA9 BHLHE22 BHLHE23 BHLHE40 BHLHE41 BIRC2 BIRC5 BLM BLOC1S2 BLZF1 BMAL1 BMAL2 BMP10
BMP15 BMP2 BMP3 BMP4 BMP5 BMP6 BMP7 BMP8A BMP8B BMPR1A BMPR1B BMPR2 BNC1 BNC2 BPTF BRCA1 BRCA2 BRD2 BRD3 BRD4 BRD7 BRD8 BRD9 BRDT BRF1
BRF2 BRIP1 BRMS1 BRMS1L BRPF1 BRWD1 BRWD3 BSX BTAF1 BTF3 BTG1 BTG2 BTK BTRC BUD23 BUD31 BZW1 C14orf39 C1D C1QBP CA9 CACTIN CALCA CALCOCO1 CALR
CAMK1 CAMK1D CAMK2A CAMK2D CAMK4 CAMKK2 CAMTA1 CAMTA2 CAND1 CAND2 CAPN15 CAPN3 CAPRIN2 CARD11 CARD14 CARF CARHSP1 CARM1 CASK CASP8AP2 CASZ1 CAT CAV1 CAVIN1 CAVIN4
CBFA2T2 CBFA2T3 CBFB CBL CBX1 CBX2 CBX3 CBX4 CBX5 CBX6 CBX7 CBX8 CBY1 CC2D1A CC2D1B CCAR1 CCAR2 CCDC59 CCDC62 CCDC85B CCL3 CCL5 CCN1 CCNA1 CCNA2
CCNC CCND1 CCNE1 CCNH CCNK CCNL1 CCNL2 CCNQ CCNT1 CCNT2 CD28 CD36 CD38 CD3D CD40 CD80 CD86 CDC45 CDC5L CDC6 CDC73 CDCA7 CDCA7L CDH1 CDH13
CDK1 CDK11A CDK11B CDK12 CDK13 CDK2 CDK5 CDK5R1 CDK5RAP2 CDK5RAP3 CDK7 CDK8 CDK9 CDKN1B CDKN1C CDKN2A CDKN2B CDON CDT1 CDX1 CDX2 CDX4 CDYL CEBPA CEBPB
CEBPD CEBPE CEBPG CEBPZ CELA1 CELSR2 CENPB CENPF CENPK CENPU CEP290 CER1 CFLAR CGA CGGBP1 CHAF1B CHCHD3 CHD1 CHD2 CHD3 CHD4 CHD5 CHD6 CHD7 CHD8
CHD9 CHEK1 CHEK2 CHMP1A CHP1 CHP2 CHRD CHRDL1 CHTOP CHUK CHURC1 CHURC1-FNTB CIAO1 CIAO3 CIART CIB1 CIC CIDEA CIDEC CIITA CIPC CIRSR CITED1 CITED2 CITED4
CKAP2 CLOCK CLU CMKLR1 CNBP CNOT1 CNOT10 CNOT11 CNOT2 CNOT3 CNOT6 CNOT6L CNOT7 CNOT8 CNOT9 COL1A1 COMMD1 COMMD10 COMMD2 COMMD3 COMMD4 COMMD5 COMMD6 COMMD7 COMMD8
COMMD9 COPRS COPS2 COPS5 CPEB3 CRABP2 CREB1 CREB3 CREB3L1 CREB3L2 CREB3L3 CREB3L4 CREB5 CREBBP CREBL2 CREBRF CREBZF CREG1 CREM CRIPTO CRK CRLF3 CRTC1 CRTC2 CRTC3
CRX CRY1 CRY2 CRYM CSDC2 CSDE1 CSF3 CSNK2A1 CSNK2A2 CSRNP1 CSRNP2 CSRNP3 CSRP3 CTBP1 CTBP2 CTCF CTCFL CTDP1 CTDSP1 CTH CTNNB1 CTNNBIP1 CTNND1 CTNND2 CTR9
CUL2 CUX1 CUX2 CXCL10 CXXC1 CYLD CYP1B1 CYTL1 DAB2 DAB2IP DACH1 DACH2 DACT1 DAP DAPK3 DAXX DBP DBX1 DBX2 DCAF1 DCAF6 DCANP1 DCC DDI2 DDIT3
DDN DDR2 DDRGK1 DDX1 DDX17 DDX20 DDX39B DDX3X DDX41 DDX5 DDX54 DEAF1 DEDD DEDD2 DEK DENND4A DEPDC1 DGKQ DHFR DHX33 DHX36 DICER1 DKK1 DKK3 DLL1
DLL4 DLX1 DLX2 DLX3 DLX4 DLX5 DLX6 DMAP1 DMBX1 DMRT1 DMRT2 DMRT3 DMRTA1 DMRTA2 DMRTB1 DMRTC2 DMTF1 DNAJA3 DNAJB5 DNAJC17 DNAJC2 DNM2 DNMT1 DNMT3A DNMT3B
DNMT3L DNTTIP1 DNTTIP2 DOT1L DPF1 DPF2 DPF3 DPPA2 DPPA4 DPRX DPY30 DR1 DRAP1 DRD2 DRD3 DRGX DSG4 DTX1 DUSP22 DUSP26 DUX1 DUX4L4 DUXA DVL1 DVL2
DVL3 DYNLL1 DYRK1B E2F1 E2F2 E2F3 E2F4 E2F5 E2F6 E2F7 E2F8 E4F1 EAF1 EAF2 EAPP EBF1 EBF2 EBF3 EBF4 ECD ECM1 ECSIT EDA EDA2R EDF1
EDN1 EDNRB EDRF1 EED EEF1A1 EEF1D EFCAB6 EFEMP1 EFNA1 EGF EGFR EGLN1 EGLN2 EGLN3 EGR1 EGR2 EGR3 EGR4 EHF EHMT1 EHMT2 EID1 EID2 EID2B EID3
EIF2A EIF2AK2 EIF2AK3 EIF4A2 ELANE ELAVL2 ELF1 ELF2 ELF3 ELF4 ELF5 ELK1 ELK3 ELK4 ELL ELL2 ELL3 ELOA ELOA2 ELOA3BP ELOA3DP ELOB ELOC ELOF1 ELP1
ELP2 ELP3 ELP4 ELP5 ELP6 EMSY EMX1 EMX2 EN1 EN2 ENG ENO1 ENY2 EOMES EP300 EPAS1 EPC1 EPC2 EPCAM EPHA5 EPO ERBB2 ERBB4 ERC1 ERCC2
ERCC3 ERCC6 EREG ERF ERG ERN1 ERN2 ESF1 ESR1 ESR2 ESRRA ESRRB ESRRG ESX1 ETS1 ETS2 ETV1 ETV2 ETV3 ETV3L ETV4 ETV5 ETV6 ETV7 EVX1
EVX2 EWSR1 EYA1 EYA2 EYA3 EYA4 EZH1 EZH2 F2R F2RL1 FABP4 FADD FADS1 FAM120B FAM170A FASLG FBXO5 FBXW11 FBXW7 FCN3 FER FERD3L FEV FEZF1 FEZF2
FGF1 FGF10 FGF2 FGF23 FGF4 FGF8 FGF9 FGFR1 FGFR2 FGFR3 FHIT FHL2 FHL5 FHOD1 FIGLA FIZ1 FLCN FLI1 FLII FLNA FNIP1 FNIP2 FOS FOSB FOSL1
FOSL2 FOXA1 FOXA2 FOXA3 FOXB1 FOXB2 FOXC1 FOXC2 FOXD1 FOXD2 FOXD3 FOXD4 FOXD4L1 FOXD4L3 FOXD4L4 FOXD4L5 FOXD4L6 FOXE1 FOXE3 FOXF1 FOXF2 FOXG1 FOXH1 FOXI1 FOXI2
FOXI3 FOXJ1 FOXJ2 FOXJ3 FOXK1 FOXK2 FOXL1 FOXL2 FOXM1 FOXN1 FOXN2 FOXN3 FOXN4 FOXO1 FOXO3 FOXO4 FOXP1 FOXP2 FOXP3 FOXP4 FOXQ1 FOXR1 FOXR2 FOXS1 FRYL
FSHB FST FSTL1 FSTL3 FUBP1 FUBP3 FUS FZD1 FZD2 FZD4 FZD5 FZD6 FZD7 FZD8 GABPA GABPB1 GABPB2 GAL GALR1 GALR2 GALR3 GAS6 GAS7 GATA1 GATA2
GATA3 GATA4 GATA5 GATA6 GATAD1 GATAD2A GATAD2B GBX1 GBX2 GCFC2 GCG GCLC GCM1 GCM2 GDF1 GDF2 GDF5 GDF6 GDF7 GDF9 GDNF GFI1 GFI1B GLI1 GLI2
GLI3 GLI4 GLIS1 GLIS2 GLIS3 GLMP GLO1 GLRX2 GMCL1 GMEB1 GMEB2 GMNN GNL3 GON4L GPBP1 GPBP1L1 GPER1 GPS2 GREM1 GREM2 GRHL1 GRHL2 GRHL3 GRIN1 GRIP1
GRM5 GSC GSC2 GSK3A GSK3B GSX1 GSX2 GTF2A1 GTF2A1L GTF2A2 GTF2B GTF2E1 GTF2E2 GTF2F1 GTF2F2 GTF2H1 GTF2H3 GTF2H4 GTF2H5 GTF2I GTF2IRD1 GTF2IRD2 GTF2IRD2B GTF3A GZF1
H1-5 H2AZ1 HABP4 HACE1 HAND1 HAND2 HAS3 HAT1 HAX1 HBE1 HBP1 HBZ HCFC1 HCFC2 HCK HDAC1 HDAC10 HDAC11 HDAC2 HDAC3 HDAC4 HDAC5 HDAC6 HDAC7 HDAC8
HDAC9 HDGF HDGFL1 HEATR1 HELLS HELT HELZ2 HES1 HES2 HES3 HES4 HES5 HES6 HES7 HESX1 HEXB HEXIM1 HEXIM2 HEY1 HEY2 HEYL HFE HGF HHEX HIC1
HIC2 HIF1A HIF1AN HIF3A HINFP HINT1 HIP1 HIPK1 HIPK2 HIPK3 HIRA HIVEP1 HIVEP2 HIVEP3 HJV HLF HLTF HLX HMBOX1 HMG20A HMG20B HMGA1 HMGA2 HMGB1 HMGB2
HMGB3 HMGB4 HMGN1 HMGN5 HMGXB4 HMOX1 HMX1 HMX2 HMX3 HNF1A HNF1B HNF4A HNF4G HNRNPA2B1 HNRNPAB HNRNPD HNRNPDL HNRNPK HNRNPUL1 HOMEZ HOPX HOXA1 HOXA10 HOXA11 HOXA13
HOXA2 HOXA3 HOXA4 HOXA5 HOXA6 HOXA7 HOXA9 HOXB1 HOXB13 HOXB2 HOXB3 HOXB4 HOXB5 HOXB6 HOXB7 HOXB8 HOXB9 HOXC10 HOXC11 HOXC12 HOXC13 HOXC4 HOXC5 HOXC6 HOXC8
HOXC9 HOXD1 HOXD10 HOXD11 HOXD12 HOXD13 HOXD3 HOXD4 HOXD8 HOXD9 HP1BP3 HPN HR HRAS HRG HSBP1 HSF1 HSF2 HSF4 HSF5 HSPA5 HSPA8 HTATIP2 HTATSF1 HYAL2
ICAM1 ICE1 ICE2 ICMT ID1 ID2 ID3 ID4 IFI16 IFI27 IFITM3 IFNA2 IFNAR2 IFNB1 IFNG IFNK IFNL1 IFT57 IFT74 IGBP1 IGF1 IGF1R IGF2 IGHMBP2 IGSF1
IHH IKBKB IKBKG IKZF1 IKZF2 IKZF3 IKZF4 IKZF5 IL10 IL11 IL16 IL17A IL17F IL1A IL1B IL2 IL23A IL25 IL26 IL31RA IL33 IL4 IL5 IL6 ILF2
ILF3 ILK ING1 ING2 ING3 ING4 ING5 INHBA INO80 INO80B INO80C INO80D INO80E INPP5K INS INSIG1 INSIG2 INSM1 INSM2 INSR IRAK1 IRAK1BP1 IRAK2 IRAK3 IRF1
IRF2 IRF2BP1 IRF2BP2 IRF2BPL IRF3 IRF4 IRF5 IRF6 IRF7 IRF8 IRF9 IRX1 IRX2 IRX3 IRX4 IRX5 IRX6 ISL1 ISL2 ISX ITCH ITGA6 ITGA8 ITGB1BP1 ITGB2
ITGB3BP IWS1 JADE1 JAG1 JAK2 JAK3 JARID2 JAZF1 JDP2 JMJD1C JMJD6 JMY JUN JUNB JUND JUP KANK1 KANK2 KAT2A KAT2B KAT5 KAT6A KAT6B KAT7 KAT8
KCNIP3 KCTD1 KDM1A KDM1B KDM2A KDM2B KDM3A KDM3B KDM4A KDM4B KDM4C KDM4D KDM4E KDM5A KDM5B KDM5C KDM6B KDM7A KDM8 KEAP1 KHDRBS1 KHDRBS2 KHDRBS3 KHSRP KIT
KLF1 KLF10 KLF11 KLF12 KLF13 KLF15 KLF16 KLF17 KLF2 KLF3 KLF4 KLF5 KLF6 KLF7 KLF8 KLF9 KLHL31 KMT2A KMT2B KMT2C KMT2D KMT2E KMT5A KMT5B KMT5C
KPNA6 KRABD1 KRABD2 KRABD4 KRABD5 KRAS L3MBTL1 L3MBTL2 L3MBTL3 L3MBTL4 LANCL2 LBH LBX1 LBX2 LCOR LCORL LDB1 LDB2 LEF1 LEFTY1 LEO1 LEP LEUTX LGR4 LHX1
LHX2 LHX3 LHX4 LHX5 LHX6 LHX8 LHX9 LIF LILRB1 LIMD1 LIMS1 LIN28A LIN28B LIN54 LITAF LMCD1 LMO1 LMO2 LMO3 LMO4 LMX1A LMX1B LOXL2 LOXL3 LPIN1
LPIN2 LPIN3 LPXN LRIF1 LRP5 LRP6 LRP8 LRPPRC LRRFIP1 LTF LUM LYL1 LZTR1 LZTS1 MACC1 MACROH2A1 MACROH2A2 MAD2L2 MAEL MAF MAF1 MAFA MAFB MAFF MAFG
MAFK MAGEA1 MAGED1 MAK MALT1 MAML1 MAML2 MAML3 MAMLD1 MAMSTR MAP2K1 MAP2K3 MAP2K5 MAP2K6 MAP3K10 MAP3K13 MAP3K2 MAP3K7 MAP3K9 MAPK1 MAPK10 MAPK11 MAPK12 MAPK13 MAPK14
MAPK15 MAPK3 MAPK7 MAPK8 MAPK8IP1 MAPK9 MAPRE3 MAVS MAX MAZ MBD1 MBD2 MBD3 MBD3L1 MBD3L3 MBD3L4 MBTD1 MBTPS2 MC1R MCF2L MCIDAS MCRS1 MCTS1 MDFI MDFIC
MDK MDM2 MDM4 MEAF6 MECOM MECP2 MED1 MED10 MED11 MED12 MED12L MED13 MED13L MED14 MED15 MED16 MED17 MED18 MED19 MED20 MED21 MED22 MED23 MED24 MED25
MED26 MED27 MED28 MED29 MED30 MED31 MED4 MED6 MED7 MED8 MED9 MEF2A MEF2C MEF2D MEGF8 MEIS1 MEIS2 MEIS3 MEN1 MEOX1 MEOX2 MEPCE MESP1 MESP2 MET
MGA MICAL2 MID2 MIDEAS MIER1 MIER2 MIER3 MISO1 MITF MIXL1 MKX MLIP MLLT1 MLLT10 MLLT11 MLLT3 MLLT6 MLX MLXIP MLXIPL MMP14 MMS19 MNAT1 MNDA MNT
MNX1 MORF4L1 MORF4L2 MOSPD1 MOV10 MPHOSPH8 MRGBP MRPL12 MRTFA MRTFB MSC MSGN1 MSL3 MSRB2 MSTN MSX1 MSX2 MT3 MTA1 MTA2 MTA3 MTDH MTERF1 MTERF2 MTERF3
MTERF4 MTF1 MTF2 MTOR MTPN MUC1 MUSK MXD1 MXD3 MXD4 MXI1 MYB MYBBP1A MYBL1 MYBL2 MYC MYCBP MYCBP2 MYCL MYCN MYDGF MYF5 MYF6 MYH6 MYNN
MYO6 MYOCD MYOD1 MYOG MYPOP MYRF MYSM1 MYT1 MYT1L MZF1 N4BP2L2 NAA15 NAA16 NAB1 NAB2 NACA NACC1 NACC2 NAMPT NANOG NAT14 NCBP1 NCBP2 NCK1 NCK2
NCOA1 NCOA2 NCOA3 NCOA4 NCOA5 NCOA6 NCOA7 NCOR1 NCOR2 NDN NDP NDUFA13 NEDD4 NEDD4L NEDD8 NEK4 NELFA NELFB NELFCD NELFE NEO1 NEUROD1 NEUROD2 NEUROD4 NEUROD6
NEUROG1 NEUROG2 NEUROG3 NFAM1 NFAT5 NFATC1 NFATC2 NFATC2IP NFATC3 NFATC4 NFE2 NFE2L1 NFE2L2 NFE2L3 NFE4 NFIA NFIB NFIC NFIL3 NFIX NFKB1 NFKB2 NFKBIA NFKBIB NFKBID
NFKBIL1 NFKBIZ NFRKB NFX1 NFXL1 NFYA NFYB NFYC NGF NHLH1 NHLH2 NIF3L1 NIPBL NKAP NKRF NKX1-2 NKX2-1 NKX2-2 NKX2-3 NKX2-4 NKX2-5 NKX2-6 NKX2-8 NKX3-1 NKX3-2
NKX6-1 NKX6-2 NKX6-3 NLK NLRC3 NLRC4 NLRC5 NLRP12 NLRP3 NMI NOBOX NOC2L NOCT NOD1 NOD2 NODAL NOG NOL11 NONO NOS1 NOSTRIN NOTCH1 NOTCH2 NOTCH3 NOTCH4
NOTO NPAS1 NPAS2 NPAS3 NPAS4 NPAT NPM1 NPNT NR0B1 NR0B2 NR1D1 NR1D2 NR1H2 NR1H3 NR1H4 NR1I2 NR1I3 NR2C1 NR2C2 NR2E1 NR2E3 NR2F1 NR2F2 NR2F6 NR3C1
NR3C2 NR4A1 NR4A2 NR4A3 NR5A1 NR5A2 NR6A1 NRARP NRBF2 NRF1 NRG1 NRIP1 NRIP2 NRL NSD1 NSD2 NSD3 NTF3 NTRK1 NTRK3 NUCLEOLIN NUFIP1 NUP62 NUPR1 OGG1
OGT OLIG1 OLIG2 OLIG3 ONECUT1 ONECUT2 ONECUT3 OPRD1 OR7D2 ORC1 ORC2 OSM OSR1 OSR2 OTP OTUD7B OTULIN OTX1 OTX2 OVOL1 OVOL2 OVOL3 P2RY1 PA2G4 PADI2
PADI4 PAF1 PAK6 PARK7 PARP1 PARP10 PARP14 PARP15 PATZ1 PAWR PAX1 PAX2 PAX3 PAX4 PAX5 PAX6 PAX7 PAX8 PAX9 PAXBP1 PAXIP1 PBRM1 PBX1 PBX2 PBX3
PBX4 PBXIP1 PCBD1 PCBD2 PCGF1 PCGF2 PCGF3 PCGF5 PCGF6 PCID2 PCNA PDCD4 PDE2A PDE8A PDGFB PDLIM1 PDPK1 PDX1 PEG3 PELI1 PELP1 PER1 PER2 PER3 PERM1
PEX14 PEX2 PF4 PFDN1 PFDN5 PFN1 PGBD1 PGR PHB1 PHB2 PHF1 PHF10 PHF11 PHF12 PHF14 PHF19 PHF2 PHF20 PHF21A PHF5A PHF6 PHF8 PHIP PHOX2A PHOX2B
PHTF1 PHTF2 PIAS1 PIAS2 PIAS3 PIAS4 PICALM PID1 PIDD1 PIK3R1 PIK3R2 PIM1 PIM2 PINK1 PIR PITX1 PITX2 PITX3 PKD1 PKD2 PKHD1 PKIA PKIG PKN1 PKN2
PKNOX1 PKNOX2 PLA2G10 PLA2G1B PLAC8 PLAG1 PLAGL1 PLAGL2 PLCB1 PLK1 PLK3 PLPP3 PLRG1 PLSCR1 PML PNN PNRC1 PNRC2 POFUT1 POGK POLA1 POLR2A POLR2B POLR2C POLR2D
POLR2E POLR2F POLR2G POLR2H POLR2I POLR2J POLR2K POLR2L POLR3C POLR3F POLR3G POMC POU1F1 POU2AF1 POU2F1 POU2F2 POU2F3 POU3F1 POU3F2 POU3F3 POU3F4 POU4F1 POU4F2 POU4F3 POU5F1
POU5F1B POU5F2 POU6F1 POU6F2 PPARA PPARD PPARG PPARGC1A PPARGC1B PPID PPIE PPM1A PPM1F PPP1R12A PPP1R13L PPP1R15A PPP1R8 PPP2CA PPP2R1A PPP3CA PPP3CB PPP3R1 PPRC1 PQBP1 PRAME
PRAMEF1 PRAMEF15 PRAMEF16 PRAMEF17 PRAMEF2 PRAMEF22 PRAMEF6 PRDM1 PRDM10 PRDM12 PRDM13 PRDM14 PRDM15 PRDM16 PRDM2 PRDM4 PRDM5 PRDM6 PRDM7 PRDM8 PRDM9 PRDX3 PRDX5 PREB PRICKLE1
PRKAA1 PRKAA2 PRKAR1A PRKCB PRKCH PRKCI PRKCQ PRKCZ PRKD1 PRKD2 PRKDC PRKN PRMT1 PRMT2 PRMT3 PRMT5 PRMT6 PRMT7 PRMT8 PRNP PROP1 PROX1 PROX2 PRPF6 PRR13
PRRX1 PRRX2 PSEN1 PSIP1 PSMA6 PSMC3 PSMC3IP PSMC5 PSMD10 PSMD9 PSPC1 PSRC1 PTCH1 PTEN PTF1A PTGES2 PTGIS PTH PTHLH PTOV1 PTPN14 PTPRK PTTG1 PUF60 PURA
PURB PUS1 PYCARD PYDC1 PYGO1 RAB7B RAD21 RAD54L2 RAI1 RALGAPA1 RAMP3 RAN RAP2C RARA RARB RARG RASD1 RASL11A RAX RAX2 RB1 RB1CC1 RBBP4 RBBP5 RBBP7
RBBP8 RBCK1 RBFOX2 RBL1 RBL2 RBM15 RBM15B RBM39 RBMX RBMXL1 RBPJ RBPJL RBPMS RBX1 RCAN1 RCBTB1 RCOR1 RCOR2 RCOR3 RECQL5 REL RELA RELB RELN RERE
REST RET REXO4 RFC1 RFX1 RFX2 RFX3 RFX4 RFX5 RFX6 RFX7 RFX8 RFXANK RFXAP RGCC RGMA RGMB RGS14 RHEBL1 RHOG RHOH RHOQ RHOXF1 RHOXF2 RHOXF2B
RIGI RING1 RIOX1 RIOX2 RIPK1 RIPK2 RIPK3 RIPPLY1 RIPPLY3 RITA1 RLF RLIM RNASEL RNF10 RNF111 RNF14 RNF141 RNF168 RNF187 RNF2 RNF20 RNF25 RNF31 RNF4 RNF41
RNF6 RNF8 ROR2 RORA RORC RPAP2 RPL6 RPRD1A RPRD1B RPS14 RPS27A RPS3 RPS6KA1 RPS6KA3 RPS6KA4 RPS6KA5 RPTOR RREB1 RRM2 RRN3 RRP8 RSF1 RTF1 RTRAF RUNX1
RUNX1T1 RUNX2 RUNX3 RUVBL1 RUVBL2 RWDD3 RXRA RXRB RXRG RYBP RYR2 S100A1 S100A12 S100A8 S100A9 S1PR1 SACK1G SAFB SAFB2 SALL1 SALL2 SALL3 SALL4 SAMD11 SAMD4B
SAP130 SAP18 SAP25 SAP30 SAP30BP SAP30L SARNP SATB1 SATB2 SBNO1 SBNO2 SCAI SCAND1 SCAND3 SCAP SCGB1A1 SCMH1 SCML1 SCML2 SCML4 SCRT1 SCRT2 SCX SCYL1 SEC14L2
SEMA4D SENP1 SENP2 SERPINE1 SERPINF2 SERTAD1 SERTAD2 SERTAD3 SET SETD1A SETD1B SETD2 SETD3 SETD6 SETD7 SETDB1 SETDB2 SETSIP SETX SF1 SFMBT1 SFMBT2 SFPQ SFRP1 SFRP2
SFRP4 SFRP5 SFSWAP SGF29 SGK1 SHH SHOX SHOX2 SIAH2 SIGIRR SIM1 SIM2 SIN3A SIN3B SIRT1 SIRT2 SIRT4 SIRT5 SIRT7 SIX1 SIX2 SIX3 SIX4 SIX5 SIX6
SKAP1 SKI SKIC8 SKIL SKOR1 SKOR2 SLA2 SLC11A1 SLC26A3 SLC2A4RG SLC30A9 SLC39A5 SLC40A1 SLC9A1 SLIRP SLTM SMAD1 SMAD2 SMAD3 SMAD4 SMAD5 SMAD6 SMAD7 SMAD9 SMARCA1
SMARCA2 SMARCA4 SMARCA5 SMARCAD1 SMARCAL1 SMARCB1 SMARCC1 SMARCC2 SMARCD1 SMARCD2 SMARCD3 SMARCE1 SMO SMURF1 SMURF2 SMYD1 SMYD2 SMYD3 SNAI1 SNAI2 SNAI3 SNAPC1 SNAPC2 SNAPC3 SNAPC4
SNAPC5 SNCA SND1 SNF8 SNIP1 SNW1 SNX6 SOD2 SOHLH1 SORBS3 SOST SOX1 SOX10 SOX11 SOX12 SOX13 SOX14 SOX15 SOX17 SOX18 SOX2 SOX21 SOX3 SOX30 SOX4
SOX5 SOX6 SOX7 SOX8 SOX9 SP1 SP100 SP110 SP140 SP140L SP2 SP3 SP4 SP5 SP6 SP7 SP8 SP9 SPAG8 SPATA24 SPDEF SPEN SPHK1 SPI1 SPIB
SPIC SPZ1 SQSTM1 SRA1 SRC SRCAP SREBF1 SREBF2 SRF SRFBP1 SRRT SRSF1 SRSF10 SRSF2 SRY SS18 SS18L1 SSBP2 SSBP3 SSRP1 SSU72 SSX1 SSX3 SSX5 SSX7
ST18 STAT1 STAT2 STAT3 STAT4 STAT5A STAT5B STAT6 STING1 STK16 STK36 STRAP STRN3 SUB1 SUDS3 SUFU SUMO1 SUPT16H SUPT20H SUPT20HL2 SUPT3H SUPT4H1 SUPT5H SUPT6H SUPT7L
SUV39H1 SUV39H2 SUZ12 SYK TAB1 TAB2 TAB3 TADA1 TADA2A TADA2B TADA3 TAF1 TAF10 TAF11 TAF12 TAF13 TAF15 TAF1A TAF1B TAF1C TAF1D TAF1L TAF2 TAF3 TAF4
TAF4B TAF5 TAF5L TAF6 TAF6L TAF7 TAF7L TAF8 TAF9 TAF9B TAGLN3 TAL1 TAL2 TARBP1 TARBP2 TARDBP TASP1 TAX1BP1 TBK1 TBL1X TBL1XR1 TBL1Y TBP TBPL1 TBPL2
TBR1 TBX1 TBX10 TBX15 TBX18 TBX19 TBX2 TBX20 TBX21 TBX22 TBX3 TBX4 TBX5 TBX6 TBXT TCEA1 TCEA2 TCEA3 TCEAL1 TCEAL2 TCEAL3 TCEAL4 TCEAL5 TCEAL7 TCEAL8
TCEANC TCERG1 TCF12 TCF15 TCF19 TCF20 TCF21 TCF24 TCF25 TCF3 TCF4 TCF7 TCF7L1 TCF7L2 TCFL5 TCP10L TDG TDP2 TDRD3 TEAD1 TEAD2 TEAD3 TEAD4 TEF TEFM
TENM1 TERF2IP TERT TESC TET1 TET2 TET3 TFAM TFAP2A TFAP2B TFAP2C TFAP2D TFAP2E TFAP4 TFB1M TFB2M TFCP2 TFCP2L1 TFDP1 TFDP2 TFDP3 TFE3 TFEB TFEC TFIP11
TFPT TGFB1 TGFB1I1 TGFB3 TGFBR1 TGFBR3 TGFBRAP1 TGIF1 TGIF2LX TGIF2LY TGS1 THAP1 THAP11 THAP7 THOC1 THOC5 THRA THRAP3 THRB THRSP TIAL1 TICAM1 TIMELESS TIRAP TLE1
TLE2 TLE3 TLE4 TLE5 TLE6 TLR2 TLR3 TLR4 TLR9 TLX1 TLX2 TLX3 TMEM100 TMEM229A TMF1 TMPO TNF TNFAIP3 TNFRSF11A TNFRSF1A TNFRSF4 TNFSF11 TNFSF18 TNFSF4 TNFSF8
TNIP1 TNIP2 TNKS TNNI2 TNP1 TNRC18 TOB1 TONSL TOP2A TOPORS TOX TOX2 TOX3 TOX4 TP53 TP53BP1 TP53INP1 TP53INP2 TP63 TP73 TPR TRADD TRAF1 TRAF2 TRAF3
TRAF5 TRAF6 TRAF7 TRAK1 TRAK2 TRAPPC2 TRERF1 TRIAP1 TRIB1 TRIB3 TRIM11 TRIM13 TRIM14 TRIM15 TRIM16 TRIM21 TRIM22 TRIM24 TRIM25 TRIM26 TRIM27 TRIM28 TRIM29 TRIM31 TRIM32
TRIM33 TRIM34 TRIM37 TRIM38 TRIM40 TRIM5 TRIM52 TRIM62 TRIM8 TRIP11 TRIP13 TRIP4 TRIP6 TRNP1 TRPS1 TRRAP TSC2 TSC22D1 TSC22D2 TSC22D3 TSC22D4 TSFM TSG101 TSHZ1 TSHZ2
TSHZ3 TSPYL2 TSSK4 TTC21B TTC5 TTF1 TTF2 TULP3 TULP4 TUT4 TWIST1 TWIST2 TWSG1 TXK TXLNG TXN TXNIP TYMS UBA52 UBB UBC UBE2D1 UBE2D2 UBE2D3 UBE2I
UBE2L3 UBE2N UBE3A UBN1 UBN2 UBP1 UBR2 UBTF UCHL5 UCP1 UFL1 UHRF1 UIMC1 UNCX URI1 USF1 USF2 USP13 USP15 USP16 USP2 USP21 USP22 USP3 USP47
USP51 USP7 USP9X USP9Y UTF1 UTP15 UTP4 UXT VAV1 VAX1 VAX2 VDR VEGFA VENTX VEZF1 VGLL1 VGLL2 VGLL3 VGLL4 VHL VIPAS39 VLDLR VOPP1 VPS25 VPS36
VPS72 VSIR VSX1 VSX2 WAC WASL WBP2 WDR5 WDR77 WDTC1 WFS1 WNT1 WNT10B WNT11 WNT2 WNT3A WNT4 WNT5A WNT6 WNT7A WNT8A WT1 WTIP WWC1 WWC2
WWC3 WWOX WWP1 WWP2 WWTR1 XBP1 XCL1 XPO1 XRCC5 XRCC6 XRN2 YAF2 YAP1 YBX1 YBX2 YBX3 YEATS2 YEATS4 YLPM1 YWHAB YWHAH YWHAQ YY1 YY1AP1 YY2
ZBED3 ZBED6 ZBTB1 ZBTB10 ZBTB11 ZBTB12 ZBTB14 ZBTB16 ZBTB17 ZBTB18 ZBTB2 ZBTB20 ZBTB21 ZBTB22 ZBTB24 ZBTB25 ZBTB26 ZBTB3 ZBTB32 ZBTB33 ZBTB34 ZBTB35 ZBTB37 ZBTB38 ZBTB39
ZBTB4 ZBTB40 ZBTB41 ZBTB42 ZBTB43 ZBTB44 ZBTB45 ZBTB46 ZBTB47 ZBTB48 ZBTB49 ZBTB5 ZBTB6 ZBTB7A ZBTB7B ZBTB8A ZBTB8B ZBTB9 ZC3H12A ZC3H8 ZCCHC12 ZEB1 ZEB2 ZFAT ZFHX2
ZFHX3 ZFHX4 ZFP1 ZFP14 ZFP2 ZFP28 ZFP3 ZFP30 ZFP36 ZFP36L1 ZFP36L2 ZFP37 ZFP41 ZFP42 ZFP57 ZFP62 ZFP64 ZFP69 ZFP69B ZFP82 ZFP90 ZFP92 ZFPL1 ZFPM1 ZFPM2
ZFX ZFY ZFYVE16 ZGLP1 ZGPAT ZHX1 ZHX2 ZHX3 ZIC1 ZIC2 ZIC3 ZIC5 ZIK1 ZIM2 ZIM3 ZKSCAN1 ZKSCAN2 ZKSCAN3 ZKSCAN4 ZKSCAN5 ZKSCAN7 ZKSCAN8 ZMIZ1 ZMIZ2 ZMYM2
ZMYND11 ZMYND15 ZMYND8 ZNF10 ZNF100 ZNF101 ZNF107 ZNF112 ZNF114 ZNF117 ZNF12 ZNF121 ZNF124 ZNF132 ZNF133 ZNF134 ZNF135 ZNF136 ZNF138 ZNF14 ZNF140 ZNF141 ZNF142 ZNF143 ZNF146
ZNF148 ZNF154 ZNF155 ZNF157 ZNF16 ZNF160 ZNF165 ZNF169 ZNF17 ZNF174 ZNF175 ZNF18 ZNF180 ZNF181 ZNF182 ZNF184 ZNF189 ZNF19 ZNF195 ZNF197 ZNF2 ZNF20 ZNF200 ZNF202 ZNF205
ZNF207 ZNF208 ZNF211 ZNF212 ZNF213 ZNF214 ZNF215 ZNF217 ZNF219 ZNF22 ZNF221 ZNF222 ZNF223 ZNF224 ZNF225 ZNF226 ZNF227 ZNF229 ZNF23 ZNF230 ZNF232 ZNF233 ZNF234 ZNF235 ZNF236
ZNF239 ZNF24 ZNF248 ZNF25 ZNF250 ZNF251 ZNF253 ZNF254 ZNF256 ZNF257 ZNF26 ZNF260 ZNF263 ZNF264 ZNF266 ZNF267 ZNF268 ZNF273 ZNF274 ZNF275 ZNF276 ZNF277 ZNF28 ZNF280A ZNF280B
ZNF280C ZNF280D ZNF281 ZNF282 ZNF283 ZNF284 ZNF285 ZNF286A ZNF286B ZNF287 ZNF292 ZNF296 ZNF3 ZNF30 ZNF300 ZNF302 ZNF304 ZNF311 ZNF316 ZNF317 ZNF318 ZNF319 ZNF32 ZNF320 ZNF322
ZNF324 ZNF324B ZNF326 ZNF329 ZNF331 ZNF333 ZNF334 ZNF335 ZNF337 ZNF33A ZNF33B ZNF34 ZNF341 ZNF343 ZNF345 ZNF347 ZNF35 ZNF350 ZNF354A ZNF354B ZNF354C ZNF358 ZNF362 ZNF366 ZNF367
ZNF37A ZNF382 ZNF383 ZNF384 ZNF385A ZNF391 ZNF394 ZNF395 ZNF396 ZNF397 ZNF398 ZNF404 ZNF407 ZNF408 ZNF41 ZNF410 ZNF414 ZNF415 ZNF416 ZNF417 ZNF418 ZNF419 ZNF420 ZNF423 ZNF425
ZNF426 ZNF429 ZNF43 ZNF430 ZNF431 ZNF432 ZNF433 ZNF436 ZNF438 ZNF439 ZNF44 ZNF440 ZNF441 ZNF442 ZNF443 ZNF444 ZNF445 ZNF446 ZNF449 ZNF45 ZNF451 ZNF454 ZNF460 ZNF461 ZNF462
ZNF467 ZNF468 ZNF469 ZNF470 ZNF471 ZNF473 ZNF479 ZNF48 ZNF480 ZNF483 ZNF484 ZNF485 ZNF486 ZNF488 ZNF490 ZNF491 ZNF492 ZNF493 ZNF496 ZNF497 ZNF500 ZNF501 ZNF502 ZNF503 ZNF506
ZNF507 ZNF510 ZNF511 ZNF512 ZNF512B ZNF513 ZNF514 ZNF516 ZNF517 ZNF518A ZNF518B ZNF519 ZNF521 ZNF524 ZNF526 ZNF527 ZNF528 ZNF529 ZNF530 ZNF532 ZNF534 ZNF536 ZNF540 ZNF541 ZNF543
ZNF544 ZNF546 ZNF547 ZNF548 ZNF549 ZNF550 ZNF551 ZNF552 ZNF554 ZNF555 ZNF556 ZNF557 ZNF558 ZNF559 ZNF560 ZNF561 ZNF562 ZNF563 ZNF564 ZNF565 ZNF566 ZNF567 ZNF568 ZNF569 ZNF57
ZNF570 ZNF571 ZNF572 ZNF573 ZNF574 ZNF575 ZNF576 ZNF577 ZNF578 ZNF579 ZNF580 ZNF581 ZNF582 ZNF583 ZNF584 ZNF585A ZNF585B ZNF586 ZNF587 ZNF587B ZNF589 ZNF592 ZNF593 ZNF594 ZNF596
ZNF597 ZNF599 ZNF600 ZNF605 ZNF606 ZNF607 ZNF610 ZNF611 ZNF613 ZNF614 ZNF615 ZNF616 ZNF618 ZNF619 ZNF620 ZNF621 ZNF623 ZNF624 ZNF625 ZNF626 ZNF627 ZNF628 ZNF629 ZNF630 ZNF638
ZNF639 ZNF641 ZNF644 ZNF646 ZNF648 ZNF649 ZNF652 ZNF653 ZNF654 ZNF655 ZNF658 ZNF660 ZNF662 ZNF664 ZNF665 ZNF667 ZNF668 ZNF669 ZNF670 ZNF671 ZNF672 ZNF674 ZNF675 ZNF676 ZNF677
ZNF679 ZNF680 ZNF681 ZNF682 ZNF683 ZNF684 ZNF687 ZNF688 ZNF689 ZNF69 ZNF692 ZNF695 ZNF696 ZNF697 ZNF699 ZNF7 ZNF70 ZNF700 ZNF701 ZNF703 ZNF705A ZNF705D ZNF705G ZNF707 ZNF708
ZNF709 ZNF71 ZNF710 ZNF711 ZNF713 ZNF714 ZNF716 ZNF718 ZNF721 ZNF726 ZNF727 ZNF728 ZNF729 ZNF730 ZNF732 ZNF735 ZNF736 ZNF737 ZNF74 ZNF740 ZNF746 ZNF747 ZNF749 ZNF750 ZNF75A
ZNF75D ZNF76 ZNF761 ZNF763 ZNF764 ZNF765 ZNF766 ZNF768 ZNF77 ZNF770 ZNF771 ZNF772 ZNF773 ZNF774 ZNF775 ZNF776 ZNF777 ZNF778 ZNF780A ZNF780B ZNF781 ZNF782 ZNF784 ZNF785 ZNF786
ZNF787 ZNF789 ZNF79 ZNF790 ZNF791 ZNF792 ZNF793 ZNF799 ZNF8 ZNF80 ZNF800 ZNF805 ZNF808 ZNF81 ZNF812P ZNF813 ZNF814 ZNF816 ZNF821 ZNF823 ZNF827 ZNF829 ZNF83 ZNF835 ZNF836
ZNF837 ZNF84 ZNF841 ZNF844 ZNF845 ZNF846 ZNF85 ZNF850 ZNF860 ZNF862 ZNF865 ZNF875 ZNF878 ZNF879 ZNF880 ZNF883 ZNF891 ZNF90 ZNF91 ZNF92 ZNF93 ZNF98 ZNF99 ZNHIT1 ZNHIT3
ZP3 ZPR1 ZRANB2 ZSCAN1 ZSCAN10 ZSCAN16 ZSCAN18 ZSCAN2 ZSCAN20 ZSCAN21 ZSCAN22 ZSCAN23 ZSCAN25 ZSCAN26 ZSCAN29 ZSCAN30 ZSCAN31 ZSCAN32 ZSCAN4 ZSCAN5A ZSCAN5B ZSCAN9 ZXDA ZXDB ZXDC
ZZZ3
